Organism: Mus musculus
Source: CellMarker 2.0
Tissue: Adipose tissue
Condition: normal

Marker genes (3):
- P2rx5 (purinergic receptor P2X, ligand-gated ion channel, 5): experiment (PMID 25080478)
- Slc36a2 (solute carrier family 36 (proton/amino acid symporter), member 2): experiment (PMID 25080478)
- Slc7a10 (solute carrier family 7 (cationic amino acid transporter, y+ system), member 10): reported as Asc-1; experiment (PMID 25080478)

Cell type: Brown fat cell, Adipose tissue
Cell Ontology: CL:0000449
Papers: ASC-1, PAT2, and P2RX5 are cell surface markers for white, beige, and brown adipocytes. Science translational medicine 2014 (PMID 25080478)
